microRNA set: fatty acid ligase activity (GO:0015645)
Species: Homo sapiens
Database: miEAA, GO Annotations indirect mature

microRNAs (63):
- hsa-let-7a-2-3p
- hsa-let-7g-3p
- hsa-miR-18a-3p
- hsa-miR-216b-5p
- hsa-miR-218-2-3p
- hsa-miR-3120-5p
- hsa-miR-3177-5p
- hsa-miR-3184-3p
- hsa-miR-3191-5p
- hsa-miR-335-5p
- hsa-miR-3615
- hsa-miR-369-3p
- hsa-miR-374a-5p
- hsa-miR-374b-5p
- hsa-miR-4320
- hsa-miR-4742-3p
- hsa-miR-4797-5p
- hsa-miR-526b-5p
- hsa-miR-548a-5p
- hsa-miR-548ab
- hsa-miR-548ad-5p
- hsa-miR-548ae-5p
- hsa-miR-548ak
- hsa-miR-548am-5p
- hsa-miR-548ap-5p
- hsa-miR-548aq-5p
- hsa-miR-548ar-5p
- hsa-miR-548as-5p
- hsa-miR-548au-5p
- hsa-miR-548av-5p
- hsa-miR-548ay-5p
- hsa-miR-548b-5p
- hsa-miR-548bb-5p
- hsa-miR-548c-5p
- hsa-miR-548d-5p
- hsa-miR-548h-5p
- hsa-miR-548i
- hsa-miR-548j-5p
- hsa-miR-548k
- hsa-miR-548l
- hsa-miR-548o-5p
- hsa-miR-548w
- hsa-miR-548y
- hsa-miR-5571-5p
- hsa-miR-559
- hsa-miR-5692b
- hsa-miR-5692c
- hsa-miR-574-5p
- hsa-miR-593-3p
- hsa-miR-6758-3p
- hsa-miR-6807-5p
- hsa-miR-6812-3p
- hsa-miR-6817-3p
- hsa-miR-6818-3p
- hsa-miR-6844
- hsa-miR-6847-5p
- hsa-miR-6867-5p
- hsa-miR-6873-3p
- hsa-miR-6888-3p
- hsa-miR-6895-3p
- hsa-miR-7110-3p
- hsa-miR-8054
- hsa-miR-8055
